GO term: SUMO activating enzyme activity
Species: Canis lupus familiaris
Database: Gene Ontology annotations
Description: Catalysis of the activation of the proteolytically processed small ubiquitin-related modifier SUMO, through the formation of an ATP-dependent high-energy thiolester bond.
Identifier: GO:0019948
Synonyms: SMT3 activating enzyme; SUMO E1 activator enzyme
Parent terms: is a ubiquitin-like modifier activating enzyme activity
Aspect: molecular function
Evidence codes: IBA biological aspect of ancestor; IEA electronic annotation

Genes annotated directly (2):
- UBA2 (ubiquitin like modifier activating enzyme 2): enables, IEA; IBA
- SAE1 (SUMO1 activating enzyme subunit 1): enables, IEA
